Gene set: venous blood vessel morphogenesis
Species: Danio rerio
Database: FishEnrichr library Phenotype GeneRIF Predicted zscore
Set type: genes predicted for the term from their co-expression with genes already linked to it

Genes (97):
ednraa, egfra, mmp2, cav1, tfpi2, ifitm1, ptges, esama, ehd1b, fhl1b, lpar1, gadd45ba, sdc4, ahr2, trpv4, acvrl1, ltbp3, tgfb1b, tbx18, spry4, serpine1, sox18, tgfb3, kdr, il6st,
notch1b, tcf21, igf2b, erg, hes1, vegfaa, creb3l2, mmp14a, klf6a, smad3a, id3, p4ha2, jdp2b, urp1, dhh, dysf, tmem88a, msna, mvp, add3a, tgfb2, tnfrsf1a, cisha, dusp6, hspa12b,
cyp1c1, fosl2, cnn2, stab2, kdrl, hapln1a, ccl25b, wt1b, klf4, dpt, socs3a, timp2a, foxc1b, ptgs2a, crispld2, heg1, rap1b, egr1, ccdc80, piezo1, sele, frem1b, rhoua, cdh5, gas6,
cldn5a, aqp8a.1, gata5, calcrla, klf2b, sox7, barx1, cxcl18b, flt4, angptl1a, flt1, dll4, myo1cb, pdgfrb, epas1b, fosab, tie1, hey2, crip2, etsrp, aqp1a.1, egfl7
